GO term: snRNA pseudouridine synthase activity
Species: Saccharomyces cerevisiae S288C
Database: Gene Ontology annotations
Description: Catalysis of the reaction: uridine in snRNA = pseudouridine in snRNA. Conversion of uridine in an snRNA molecule to pseudouridine by rotation of the C1'-N-1 glycosidic bond of uridine in RNA to a C1'-C5.
Identifier: GO:0106032
Parent terms: is a pseudouridine synthase activity; is a catalytic activity, acting on RNA
Aspect: molecular function
Evidence codes: EXP inferred from experiment; IEA electronic annotation

Genes annotated directly (3):
- PUS1 (pseudouridine synthase PUS1): enables, EXP PMID:25219674; IEA
- PUS7 (pseudouridine synthase PUS7): enables, EXP PMID:14561887; EXP PMID:21131909; EXP PMID:25219674; IEA
- CBF5 (pseudouridine synthase CBF5): enables, EXP PMID:21131909; IEA
